RP11-467L19.8
Homo sapiens, miEAA, NPInter mature

microRNAs (34):
hsa-miR-106a-3p, hsa-miR-106b-3p, hsa-miR-1224-3p, hsa-miR-135b-5p, hsa-miR-143-3p, hsa-miR-18a-3p, hsa-miR-18b-5p, hsa-miR-199a-5p, hsa-miR-199b-5p, hsa-miR-20b-3p, hsa-miR-216a-3p, hsa-miR-217-5p, hsa-miR-219a-5p, hsa-miR-296-3p, hsa-miR-299-3p, hsa-miR-3129-5p, hsa-miR-339-5p, hsa-miR-33a-3p, hsa-miR-33b-3p, hsa-miR-382-5p, hsa-miR-409-5p, hsa-miR-433-3p, hsa-miR-4735-5p, hsa-miR-4770, hsa-miR-486-3p,
hsa-miR-490-3p, hsa-miR-493-5p, hsa-miR-495-3p, hsa-miR-519d-3p, hsa-miR-526b-3p, hsa-miR-5688, hsa-miR-6088, hsa-miR-670-5p, hsa-miR-93-3p
